Organism: Homo sapiens
Source: ChEA3 tissue library, fibroblast
Content: genes co-expressed with the factor in samples of this tissue

Co-expressed genes (300):
LAMA2, RASSF8, SH3D19, COL3A1, MEDAG, PNRC1, CPD, IL1R1, FBN1, ARHGAP21, C1QTNF1, ZC3H12C, THBS2, FNDC3B, ITGAV, JAK1, ABCA6, LAMA4, TGFBR2, VCAN, ESYT2, LAMC1, RNF213, PRRX1, CREG1,
SLFN5, ABCA8, FOSL2, RNF169, TBX20, SH3PXD2B, KLF9, CYP1B1, MAN1A1, CXCL2, SETX, PPFIBP1, ATP11B, PAPPA, TRPS1, HIVEP2, PALM2AKAP2, HIF1A, EBF3, ADAMTS2, PID1, CHST15, PLCL1, OSMR, C3,
NCOA3, ECM2, CFH, VGLL3, GBE1, PDE4DIP, HIPK3, CA12, CXCL3, RPS6KA2, PSD3, GLIS3, SETD7, VEGFA, SERPINA3, GAS1, HSD11B1, RAPH1, FYN, CXCL1, SEL1L, GGT5, ARHGAP35, CXCL6, EVC,
NAMPT, PEAK1, IRAK3, IL6ST, EFEMP1, APOL6, EPS8, C7, CH17-472G23.4, GPR68, SRPX, SASH1, H6PD, PLSCR4, FOXO3, CHI3L1, COXFA4L2, SNED1, CEBPB, NR3C1, NFIB, PDGFRA, AKAP11, AFF4, PDE1A,
EGLN1, NID1, IL6, NCOA7, SNX9, ACAP2, PDGFRB, HMCN1, LMAN1, LAMB1, BCL6, PCNX1, CXCL5, NOTCH2, RAB23, HSPG2, TLR4, LHFPL2, STAT1, CARD6, SBNO2, NBR1, ABL1, GAREM1, SPAG9,
ERAP1, MAOA, ARHGEF12, APOL1, ALDH1L2, CEBPD, IER3, ZNFX1, RASD1, SLC44A1, WDFY3, PDK4, FBLN2, TNS1, C6, EGFR, COL5A1, DDR2, ANKIB1, SEMA3C, CTSO, ADAMTS12, ZBED6, COL8A1, DSE,
ABCA9, CXCL8, SCARB2, RP11-415I12.2, MIA3, ERN1, COL5A2, MED13, EBF2, YPEL2, IL33, ABHD2, DNAJC13, SIK3, CCDC80, RP11-648L3.1, GASK1B, MYCBP2, HHIPL1, MYO1B, TRIP12, MYO1E, RP11-47G11.2, CFB, MAML2,
APBB2, SPTBN1, UTRN, IL24, LNPEP, PTPRM, ARHGEF11, FARP2, RORA, ATRN, NPR3, NDRG1, SPARCL1, CYBRD1, KIRREL1, PTPRE, TCP11L2, MAP3K2, MARF1, TBC1D9, TRANK1, CDH11, CLMP, SPON1, TNFAIP3,
NRP1, ERCC6, SPIRE1, ZFYVE9, SLC39A14, GOLGB1, SNX25, PTX3, UNC5C, SESTD1, TYMP, FAT4, TGFBR3, SNX33, PER1, AFAP1, ENPEP, FN1, TNIP1, BACH1, ANO6, VPS13C, IQGAP1, DPYD, ADAM12,
PLXNA4, EVC2, YAP1, MXRA7, PDZRN3, ITPRIPL2, NAV1, SIK2, PLOD2, BAHCC1, PDE4D, MAP4K4, PTGFR, C11orf96, ARHGEF2, LAMB2, WIPF1, MCL1, TBX18, SGMS2, EPS15, ZEB2, UBR3, DOCK7, LRP1,
OSBPL8, AMOTL1, TNS2, ATP8B2, ZFHX3, NFKB1, SOD2, AKT3, TBCEL, DMXL1, CSF3, ZDBF2, SYNE1, PDE10A, EBF1, CDR1, CHST1, SYNE3, HIPK1, TIPARP, TAOK1, MID2, SERPING1, FLRT2, SPOCK1,
ZBTB38, TREM1, ZNF460, PTGIS, ARHGAP29, C1RL, GNS, ITPRIP, HECTD1, STAT5A, AHNAK, RP11-17E4.1, PNMA2, MEOX2, MED13L, ELK4, SOCS3, FMO2, ISLR, ENTPD7, USP25, ZC3H12A, PLCXD3, ZDHHC20, ARHGAP5

Transcription factor: AHR (aryl hydrocarbon receptor)
